negative regulation of chloride transport
Rattus norvegicus, Gene Ontology annotations

Any process that stops, prevents or reduces the frequency, rate or extent of chloride transport.

Identifier: GO:2001226
Parent terms: is a negative regulation of monoatomic anion transport; is a regulation of chloride transport
Regulates: negatively regulates chloride transport
Aspect: biological process
Evidence codes: ISO sequence orthology

Genes annotated directly (1):
- Gabre (gamma-aminobutyric acid type A receptor subunit epsilon): involved in, ISO
